Curated Gene Ontology annotations of one organism
Evidence codes: ISS sequence or structural similarity

alpha-amylase activity (molecular function, GO:0004556)
- Amyrel (Alpha-amylase-related protein): enables, ISS

Organism: Drosophila dossoui
